Organism: Rattus norvegicus
Source: Gene Ontology annotations
Aspect: molecular function
Evidence codes: ISO sequence orthology

Genes annotated directly (1):
- Mindy2 (MINDY lysine 48 deubiquitinase 2): enables, ISO

GO term: K11-linked polyubiquitin modification-dependent protein binding
Binding to a protein upon poly-ubiquitination formed by linkages between lysine residues at position 11 in the target protein.
Identifier: GO:0071795
Parent terms: is a polyubiquitin modification-dependent protein binding
